GO term: L-serine metabolic process
Species: Drosophila melanogaster
Database: Gene Ontology annotations
Description: The chemical reactions and pathways involving L-serine, the L-enantiomer of serine, i.e. (2S)-2-amino-3-hydroxypropanoic acid.
Identifier: GO:0006563
Synonyms: L-serine metabolism
Parent terms: is a proteinogenic amino acid metabolic process
Child terms with annotated genes: L-serine biosynthetic process (3); L-serine catabolic process (2)
Aspect: biological process
Evidence codes: ISS sequence or structural similarity

Genes annotated directly (1):
- aay (astray): involved in, ISS

Further genes annotated to more specific terms (4):
- CG6287 (uncharacterized protein)
- CG11899 (uncharacterized protein)
- Shmt (Serine hydroxymethyl transferase)
- Srr (Serine racemase)
